microRNA set: triglyceride biosynthetic process
Species: Homo sapiens
Database: miEAA, miRPathDB GO Biological process mature

microRNAs (6):
- hsa-miR-144-3p
- hsa-miR-223-3p
- hsa-miR-27a-3p
- hsa-miR-320e
- hsa-miR-450b-5p
- hsa-miR-4727-5p
